GO term: negative regulation of lncRNA transcription
Species: Rattus norvegicus
Database: Gene Ontology annotations
Description: Any process that decreases the frequency, rate or extent of the synthesis of a lncRNA.
Identifier: GO:0140744
Parent terms: is a negative regulation of DNA-templated transcription; is a regulation of lncRNA transcription
Regulates: negatively regulates lncRNA transcription
Aspect: biological process
Evidence codes: IEA electronic annotation; ISO sequence orthology

Genes annotated directly (2):
- Zc3h4 (zinc finger CCCH-type containing 4): involved in, IEA; ISO
- Wdr82 (WD repeat domain 82): involved in, IEA; ISO
